glycoprotein biosynthetic process
Danio rerio, ZFIN single-gene phenotypes, by affected structure or process

The chemical reactions and pathways resulting in the formation of glycoproteins, a protein that contains covalently bound glycose (i.e. monosaccharide) residues; the glycose occurs most commonly as oligosaccharide or fairly small polysaccharide but occasionally as monosaccharide.

Identifier: GO:0009101
Synonyms: glycoprotein anabolism; glycoprotein biosynthesis; glycoprotein formation; glycoprotein synthesis
Parent terms: is a macromolecule biosynthetic process; is a glycoprotein metabolic process; is a carbohydrate derivative biosynthetic process
Child terms with annotated genes: protein N-linked glycosylation (5); protein O-linked glycosylation (6); proteoglycan biosynthetic process (6)
Aspect: biological process

Genes whose perturbation gives this phenotype (3):
- crppa (CDP-L-ribitol pyrophosphorylase A): (decreased process quality) WT + MO1-crppa ZDB-PUB-120424-27
- fkrp (fukutin related protein): (disrupted) AB + MO1-fkrp ZDB-PUB-080515-15
- gmppb (GDP-mannose pyrophosphorylase B): (decreased occurrence) AB/TU + MO1-gmppb + MO4-tp53 ZDB-PUB-210515-7; (decreased process quality) WT + MO1-gmppb ZDB-PUB-130709-76

Further genes annotated to more specific terms (11):
mpi, ext2, tmem165, fam20b, uxs1, extl3, pmm2, b3gat3, trappc11, cog4, chsy1
